GO term: co-transcriptional mRNA 3'-end processing, cleavage and polyadenylation pathway
Species: Nakaseomyces glabratus CBS 138
Database: Gene Ontology annotations
Description: Any process involved in transcription termination-coupled 3' processing of RNA polymerase II mRNA transcripts by the 3' end cleavage and addition of a poly(A) tail.
Identifier: GO:0180010
Synonyms: cotranscriptional 3' processing of RNA polymerase II mRNA transcripts
Parent terms: is a mRNA 3'-end processing; is a co-transcriptional RNA 3'-end processing, cleavage and polyadenylation pathway
Aspect: biological process
Evidence codes: IEA electronic annotation

Genes annotated directly: acts upstream of or within, IEA (4):
CAGL0B04037g, CAGL0F06479g, CAGL0J07810g, CAGL0M04081g
